# positive regulation of mast cell activation involved in immune response

Organism: Rattus norvegicus
Source: Gene Ontology annotations
Aspect: biological process
Evidence codes: ISO sequence orthology

Any process that activates or increases the frequency, rate, or extent of mast cell activation as part of an immune response.

Genes annotated directly (1):
- Sphk2 (sphingosine kinase 2): involved in, ISO

Identifier: GO:0033008
Parent terms: is a positive regulation of immune effector process; is a positive regulation of mast cell activation; is a positive regulation of immune response
Regulates: positively regulates mast cell activation involved in immune response
